Organism: Homo sapiens
Source: Harmonizome dataset TargetScan Predicted Conserved microRNA Targets
Set type: microRNA
Association: target gene-microRNA associations predicted using conserved miRNA seed sequences
Measurement: association by computational motif search

Genes (837):
ASF1A, CROT, PHKA1, TGFBR2, SASH1, EEIG2, VDR, DYRK4, KDM1B, CD44, A1CF, MCCD1, PDIK1L, RDX, FGD4, HIF1AN, MPC1, RELA, LRIT1, UBE2B, TSEN34, PARP8, ZC3H13, LATS2, ZNF292,
PLEKHS1, GPM6A, CUX2, TMEM170B, MARCHF5, PRDM8, SETBP1, TOX, MTCH2, PRDM4, TIPARP, LRP2, ASF1B, SLC14A1, GALNT3, ZNRF3, STK17B, ISM2, ELAVL2, RASSF2, ST3GAL5, NR2C2, LEFTY2, RSBN1L, MBD2,
UNC80, SI, DDHD1, NHLRC2, TMTC2, ZBTB5, EDNRB, ARHGAP30, LAMA3, DPP8, LEFTY1, SHROOM1, KAT2B, LHX6, IRF2, ATF6B, PBX3, MTUS1, RAD18, SNRK, ZNF473, TMEM100, RSRC2, PIP4K2A, C9orf72,
PHC3, TWF1, BTG1, DCX, JPT1, RAB11FIP5, POLK, RRAGD, GNPDA2, ASAP1, PLCL1, TRIP11, C2orf69, DCAF12, PAK5, EXPH5, MYCN, TIMP3, REST, ZBTB11, RPS6KA3, WDR26, SSX2IP, BCL6, DYNLT3,
GPR6, PCGF5, LCOR, STRIP2, NCOA7, ACTR8, HIPK3, NFIB, DUSP2, AK2, RBL1, ITFG1, RGMA, MFN2, FOXO3, MKRN1, MSANTD4, TNRC18, TRIM66, ZNF260, DENND5B, TP73, RALGDS, ARHGEF17, SENP1,
IRF9, NOL4L, TLCD3A, RSBN1, GPR12, RAB22A, ANO6, RGMB, AHR, SYDE1, STX16, BNIP3L, OTUD1, PTPDC1, NFYA, ANKRD50, VLDLR, TAGAP, CYP26B1, INTS6, PRRG1, WDR37, ITGB3, E2F5, HMBOX1,
CMTR2, RYR2, TET1, PDCD4, RNF180, USP24, LCORL, MKNK2, ATAD2, EIF2S1, TRIM36, ZNF597, LYST, SYNC, FYCO1, TFAP4, WDCP, CDCA7, UNK, FAM219B, USP42, ADRB1, DMTF1, CXCL14, VSX1,
SLAIN2, MAP3K2, TRAPPC14, FZD3, ZFYVE26, MNT, GOLGA1, PRR16, SAR1B, IRAK4, CFL2, AKAP5, IFNLR1, MED12L, AHNAK, ACBD5, PLAGL2, AMER2, ARHGEF3, PKD2, BCL6B, SAMD12, DCAF7, PLEKHA3, HS3ST4,
RBMS2, SRSF12, GPR146, ECT2, HNRNPUL2, HCFC2, SLITRK3, PPP3R1, UBN1, SYNPO2, SPOP, PPARA, ZFPM2, E2F7, UBE2W, TIAM1, DERL2, FRMD4B, RNF6, ZNF367, NR4A2, ARID5B, ITPRIPL2, IQSEC1, IPO7,
DNAJA2, ZMYND11, OXR1, PGBD5, MLLT6, ST3GAL1, SNX9, BARX2, NPAS3, GGACT, SIK1, POPDC1, HAUS8, ISM1, MEF2C, ESR1, MXD1, KPNA2, MCL1, UBE2Q2, FBXL4, C3orf18, KCNJ8, CHN2, FOXL2,
ZNF25, ARHGEF10, ACSL6, SLC33A1, GUCY1A1, ZBTB7A, SPOPL, SUCO, PBK, SLC22A23, KIF26B, CXCL12, GALNT17, PFKP, DRD1, CORIN, KLF3, ITGB8, SUV39H1, LUC7L2, FGD5, NHSL3, ZBTB33, QTMAN, CTSA,
CNN1, ZNF566, SRPRB, MINK1, ST8SIA2, ZBTB44, SYTL4, LMO3, LCLAT1, EGLN1, MARCHF8, NR2C1, SHCBP1, RELL1, SOS1, TAPT1, PAM, LHX8, JRKL, CYBB, MYO1D, NR2E1, ZNF2, TP53INP1, ZNF800,
CDC23, FSTL5, GNG12, SNX21, PAG1, FOXJ3, C2CD2, SDC1, TNKS2, KMT5C, NTN4, TCEAL1, REEP3, NHLH2, TSHZ3, SMAD2, SPRYD3, SNX8, GDF11, TMUB2, GNB5, AFF2, CIPC, ARL4C, ANKRD13C,
ZBTB21, TMEM123, PTCHD1, USP53, HAUS6, TCF7L1, CELF2, SYAP1, TARDBP, ZNFX1, TSHZ2, METAP1, EMSY, SS18L1, PRRT2, RPS6KA6, WFS1, PCDH7, LEF1, SLC16A6, CRIM1, CHAF1A, TMCC1, IRAK2, GALNT10,
SMARCC2, FOXF2, NECAP1, PALS1, EPHA2, SLC39A6, TAOK2, GPR137C, PRMT6, RAB8A, WDR20, PIGA, PPP6C, RASGEF1A, GOLM2, IKZF2, RAPGEFL1, ABCA1, SKIDA1, CDC40, TLX1, KIAA1549, SNX5, STXBP5L, RPS6KA1,
SH2D5, ARHGEF7, CLIP4, ZDHHC8, SLC40A1, BAMBI, YTHDF3, ERICH3, EFCAB5, PHACTR4, GAB2, TXNIP, SLC46A2, TRIM44, UNKL, FZD6, KLHL28, POLQ, ULK1, ZNF12, RB1CC1, RTN1, CXCL8, MMP24, LYSMD3,
GPR180, SLC35E1, MRPS25, ZFTA, SCD5, SCN5A, RAPGEF2, PTPN21, CORO2B, ADAMTS18, SLC25A27, RNF38, SLC46A3, HLF, KCNMA1, NFATC3, RSF1, POU6F1, TRIM8, RECK, TNFAIP1, TOX3, APP, ABHD3, ZKSCAN1,
BICRAL, POLR3G, KMT2C, CRTC2, TMEM64, RNLS, TLE4, SRCIN1, BRMS1L, ITGB4, PTGDR, ARID4B, TRAPPC2, ASXL2, ESRP1, ERI1, MICAL3, HNRNPUL1, MBNL2, ADAM9, ZNF362, YOD1, AKTIP, IMPG2, LRP8,
RABEP1, PLSCR4, IGDCC3, FAT4, RHOC, JAZF1, MFAP3L, RBM25, TVP23B, RND3, IRX4, CEP128, AJUBA, CCDC88A, SLC16A9, UBE2J1, TRPV6, BORCS7, ZNF148, FBXO11, DCUN1D1, RORB, QSER1, SYDE2, NHLRC3,
RIMKLA, MYT1L, TP63, ZNF697, STK38L, RNF216, ZFPM1, PDCD1LG2, UVRAG, PRDM16, TRPS1, SLC16A12, NEK9, ARID4A, PPP1R37, RAD23B, RGL1, BCL11B, ZBTB9, TANC2, SQSTM1, PAFAH2, HOXB13, ZC3H12C, MEX3A,
SLC49A4, TXLNA, TUSC3, AKT1, ARHGAP29, PURB, MIER3, FMNL3, ORMDL3, MAP3K1, PKN2, MBNL1, CDK2, TMEM25, MYLK, CAMTA1, UBASH3B, RAB5C, ANKRD54, GDA, RAB6A, FAM78A, FOXJ2, SLC2A4, CCND2,
LMX1A, DKK1, ATP2C1, SLC22A5, DPP3, UPF3A, CUL3, CC2D1A, HDAC4, ZNF180, TRIM2, CMPK1, MCM3, PFN2, CYBRD1, OTUD7B, NKX3-1, GLIS3, SPRED1, NELFE, ASH1L, TET2, INO80, SAMTOR, PSD3,
MTF1, ARL4A, TMEM167A, CDK19, WIPF2, CPEB3, BNC1, GLS, HOOK3, ZNF512B, RBM33, KPNA1, BSCL2, DAZAP2, CCNJ, RPS6KA2, TVP23C, PHLPP2, FRMD4A, ARHGAP24, IRF2BP2, ZBTB43, FAM117A, KIF3B, OCRL,
PHYHIPL, EZH1, ZNF385A, ZRANB1, OSTM1, KREMEN1, RAPGEF5, MARK2, SLC6A9, HOXB3, SCN2A, P2RX4, B4GALT6, SETD7, USP46, CPEB2, ENDOD1, ELOA, HP1BP3, TRIR, BAHD1, PKD1, LRP4, DCDC2, MAP3K14,
OSBPL5, MSL1, MIGA2, TUSC2, EPHA5, AGFG2, FGF9, TOB2, TBCEL, NFIA, RETREG3, TRHDE, CDV3, BLCAP, TET3, SYNRG, DNAJC27, KLHL18, ABRAXAS2, BCL7A, APBB2, ACTR1B, TNS1, PHF6, SIRPA,
CREBRF, BMPR2, SYT14, PDK3, NCOA3, PLAG1, TCF20, ASB1, ARX, NR2F2, ARHGEF18, PPP1R10, MAP1B, FBXO41, MAP3K11, TESK2, HIVEP2, NEUROD4, DPYSL5, KANSL1, UBE2R2, HK1, OSBP2, KLHL15, TBC1D8B,
WEE1, TTPAL, MIB1, WDR45, RHO, ZBTB18, INO80D, AGO1, SLC6A15, RAB11A, NAPEPLD, DGKE, CORO2A, TBC1D20, PXYLP1, UBE3A, ZBTB41, CCND1, ATG7, ABI2, AP1M1, EFNB3, SIPA1L3, TRERF1, CYB561D1,
KLF13, ALKBH5, CPEB4, ANKRD52, ANAPC16, KDM2A, CFAP44, ZNF436, PPP1R9A, TRAFD1, TP53INP2, PRKACB, E2F1, ZFP3, ERO1B, NR4A3, UTP25, SNTB2, CRK, CUX1, HEG1, E2F2, ZBTB47, BLTP3A, CNNM3,
HS2ST1, NNAT, PEAK1, ZFHX4, ALX4, PPARGC1B, STK40, HMGXB3, MYRF, CREB5, DNAJC9, GATAD2B, VEGFA, NRARP, INHBB, ZFP91, KLF12, RUNX3, SNX30, ERBB4, TENT5C, GIGYF1, MTMR3, CAMSAP1, SP3,
APC, FOXP1, JOSD1, MYBL1, FEM1C, ZMYM2, EIF5, FBXO10, AEBP2, RUBCN, TTC33, TAOK1, PSEN1, ZNF862, KSR2, ELK4, CERS6, SLC9A2, FNDC3A, PLXNA1, PTPRD, EFNB2, CDC25A, LYPD6, PLEKHM1,
TTC9, CREB1, TNRC6B, AGAP2, BCL11A, SBF1, KMT2A, ATXN7L1, FOXK2, UBN2, OPCML, TAL1, LARP4, PDLIM5, LIF, IP6K1, EPHA7, POU2F1, YPEL2, SLC24A2, ANKRD13B, PAK2, PCBP3, BCAT1, ZNF518A,
PLCXD3, BNC2, LYRM2, GRHL2, HAPSTR1, RUNX1, MBNL3, CADM2, ACVR1C, DCUN1D5, AAK1, AGPS, ZFX, GPC6, EIF4B, CDH6, NUFIP2, KIAA0513, ATP2B2, ABL2, RAB11FIP1, UHMK1, PAN3, DLGAP2, VAPA,
SBNO1, NALF2, ZNF236, SCRT2, ETV1, KCNA1, TNRC6C, IGF2BP1, ATXN1, GATC, MAML1, ZNF652, BTBD7, DCANP1, RUNX2, SLC38A1, GFAP, E2F3, FAM168B, HIP1, FRS2, ST8SIA3, CTDSPL, PIK3R3, EEIG1,
ZCCHC24, BCL2L11, SEC62, RORA, NLGN2, LONRF2, PRRX1, BTBD9, MDM4, CNOT6, ZDHHC9, HIC2

Set: hsa-miR-520d-3p
Link: http://www.targetscan.org/cgi-bin/targetscan/vert_70/targetscan.cgi?mirg=hsa-miR-520d-3p
